Organism: Schizosaccharomyces pombe
Source: PomBase single-locus phenotype annotations

Genes whose perturbation gives this phenotype (12):
- yaf9 (NuA4 and Swr1 complex YEATS family subunit Yaf9): yaf9delta (deletion, microscopy) PMID:23697806
- alp7 (kinetochore-associated protein Alp7): alp7+ (wild_type, Overexpression, microscopy) PMID:14742702
- mga2 (IPT/TIG ankyrin repeat-containing transcription regulator): mga2delta (deletion, microscopy) PMID:23697806
- kap111 (karyopherin Kap111): kap111delta (deletion, microscopy) PMID:23697806
- rpl3001 (60S ribosomal protein eL30): rpl3001delta (deletion, microscopy) PMID:23697806
- vps71 (Swr1 complex histone chaperone module subunit Vps71): vps71delta (deletion, microscopy) PMID:23697806
- nop52 (Nop52 family nucleolar protein): nop52delta (deletion, microscopy) PMID:23697806
- swr1 (Swr1 complex histone chaperone module subunit, SNF2 family ATP-dependent chromatin remodeller Swr1): swr1delta (deletion, microscopy) PMID:23697806
- cph1 (Clr6 histone deacetylase-associated PHD protein-1 Cph1): cph1delta (deletion, microscopy) PMID:23697806
- rpl3202 (60S ribosomal protein eL32): rpl3202delta (deletion, microscopy) PMID:23697806
- iec1 (Ino80 complex subunit Iec1): iec1delta (deletion, microscopy) PMID:23697806
- amo1 (nuclear rim protein Amo1): amo1+ (wild_type, Overexpression, microscopy) PMID:15797925

Further genes annotated to more specific terms (1):
rsp1

Phenotype: single microtubule bundle during mitotic interphase
A physical cellular phenotype observed during mitotic interphase in which all detectable microtubules are present in a single bundle.
Identifier: FYPO:0002400
Synonyms: single microtubule array during mitotic interphase; single MT bundle during mitotic interphase
Parent terms: is a abnormal microtubule cytoskeleton during vegetative growth; is a abnormal microtubule bundle
Child terms with annotated genes: single microtubule bundle with aster-like microtubules (1)
